anion:anion antiporter activity (GO:0015301)
Caenorhabditis elegans, WormEnrichr library GO Molecular Function AutoRIF Predicted zscore

Set type: genes predicted for the term from their co-expression with genes already linked to it

Genes (200):
ncx-1, lgc-56, pes-7, spin-1, pitp-1, cdka-1, nrsn-1, R07E3.1, gem-1, kin-29, unc-13, nhx-8, gcy-28, DH11.5, tom-1, unc-9, pcp-3, ptr-24, avr-15, nep-21, nep-2, bar-1, math-26, nkb-1, ifc-2,
ida-1, eat-6, prdh-1, rbf-1, dgk-5, B0303.11, dpf-1, mpz-1, qui-1, snt-4, ifb-2, R09H10.5, F07A11.4, gcy-12, snf-3, unc-104, haf-9, mgl-2, fbxl-4, unc-43, T28D6.5, abts-3, egl-10, C26D10.6, glt-4,
lgc-39, strt-10, pll-1, cpna-1, dop-2, ZC581.9, got-1.2, dmsr-8, aldo-1, xbx-5, vha-5, tpa-1, catp-7, aat-5, T19D12.6, cab-1, pde-1, Y32F6A.4, lev-10, pdfr-1, trk-1, unc-49, plc-1, rig-6, ZK131.11,
nep-26, egl-8, azin-1, T12A7.2, npr-28, lgc-50, kin-2, rimb-1, T21C9.6, Y92H12A.2, dop-5, kvs-5, vha-11, nep-22, T12D8.9, camt-1, F21D12.3, cah-3, jph-1, F32B5.6, unc-36, ckr-2, dlk-1, lec-3, mca-2,
pgp-3, ceh-18, dyn-1, egl-21, madf-9, F32B5.7, ncs-2, shl-1, gar-2, ZK121.2, mca-3, cha-1, ncx-4, pept-3, kin-1, pcp-1, mef-2, clip-1, gpcp-1, ipgm-1, lin-18, pde-4, F49E2.2, smp-2, tent-5,
trak-1, nrx-1, mfsd-6, kvs-3, unc-80, ilcr-1, clh-2, dkf-2, kcc-2, acy-4, ncr-1, pxn-1, Y54F10AM.8, itx-1, ncx-2, glt-1, cest-26, unc-18, nep-17, snt-5, ampd-1, tyr-6, rpy-1, mct-3, nkb-3,
mans-2, gyg-1, nep-11, pghm-1, pept-1, nhr-88, seb-3, unc-82, aman-3, rab-3, abt-2, gar-1, unc-79, lim-9, ace-2, hir-1, klp-4, dmsr-1, saeg-1, F22E12.1, rskn-2, klf-1, alh-6, pfk-1.1, fbl-1,
gbb-1, mct-4, unc-103, C34F6.10, slo-2, mrp-1, zyx-1, unc-58, deg-3, tax-6, gbb-2, marc-5, bas-1, hif-1, ptr-21, haf-4, kcnl-1, daf-5, gtl-1, pde-6, nlp-14, T08B1.1, sipa-1, ctsa-3.1, itr-1
